# POLR3G

Organism: Homo sapiens
Source: miEAA, miRTarBase mature

microRNAs (47):
hsa-miR-20b-5p hsa-miR-6085 hsa-miR-1260a hsa-miR-17-5p hsa-miR-26b-5p hsa-miR-1260b hsa-miR-532-3p hsa-miR-3189-5p hsa-miR-6829-3p hsa-miR-7976 hsa-miR-6814-5p hsa-miR-500a-5p hsa-miR-7155-3p hsa-miR-502-5p hsa-miR-362-5p hsa-miR-6829-5p hsa-miR-6799-3p hsa-miR-519d-3p hsa-miR-4758-3p hsa-miR-3173-5p hsa-miR-877-3p hsa-miR-374a-5p hsa-miR-6813-5p hsa-miR-1910-5p hsa-miR-93-5p
hsa-let-7b-5p hsa-miR-1224-3p hsa-miR-5193 hsa-miR-6749-3p hsa-miR-1915-5p hsa-miR-124-3p hsa-miR-3136-3p hsa-miR-146b-3p hsa-miR-874-3p hsa-miR-18a-3p hsa-miR-500b-5p hsa-miR-4274 hsa-miR-26a-5p hsa-miR-328-3p hsa-miR-106b-5p hsa-miR-185-3p hsa-miR-6841-3p hsa-miR-6881-3p hsa-miR-6791-3p hsa-miR-5699-5p hsa-miR-223-3p hsa-miR-20a-5p
